microRNA set: positive regulation of behavior
Species: Mus musculus
Database: miEAA, miRPathDB GO Biological process mature

microRNAs (1):
- mmu-miR-2861
